# RNA splicing, via transesterification reactions with bulged adenosine as nucleophile (GO:0000377)

Organism: Caenorhabditis elegans
Source: WormEnrichr library Coexpression Predicted GO Biological Process 2018
Set type: genes predicted for the term from their co-expression with genes already linked to it

Genes (137):
rpa-2 snr-3 bud-31 F49C12.11 epg-2 vps-72 mis-12 rsp-4 snrp-3 cpf-2 mdt-19 ran-1 ubc-18 hrpa-1 hlh-2 ztf-11 rfc-2 pcn-1 snr-4 rsp-6 hel-1 dscc-1 cfim-1 lin-54 snu-13
mdf-2 sut-6 mag-1 cec-4 unc-37 ash-2 epg-6 sex-1 tba-1 lin-53 ari-1.2 asd-1 bra-1 cyk-4 flh-3 zen-4 F22B5.10 fndc-1 snfc-5 repo-1 pola-1 dpff-1 F33H2.3 eme-1 pqbp-1.1
crn-1 cyb-1 taf-10 hda-3 snr-1 csc-1 kle-2 his-72 kbp-2 tipn-1 cir-1 ceh-39 dss-1 lin-65 cdt-1 snr-6 hpl-2 lin-37 rbm-22 cyn-12 pmlr-1 gtf-2F2 ccdc-55 gfl-1 mcm-7
cyn-10 ceh-21 hcp-6 bir-1 baf-1 ced-9 cks-1 rnp-3 dpy-30 acin-1 rnp-4 ned-8 rnp-2 lsm-4 snr-5 mog-2 sftb-2 act-2 frg-1 mog-3 rnp-7 ham-3 mrg-1 top-1 wdr-5.1
uaf-2 set-1 skr-7 kin-10 efl-1 swsn-2.2 swan-1 rbx-1 pri-1 sas-6 rsp-2 Y48A6B.3 elof-1 T19H12.2 rnp-5 prp-40 ubc-3 rfc-3 sdc-1 pbrm-1 mig-14 skp-1 rsp-8 nono-1 lsm-1
mdt-18 bub-3 chaf-1 sftb-6 rpb-7 ung-1 npp-18 smo-1 cdl-1 snr-2 nrde-3 apc-11
